Gene set: Human gammaherpesvirus 4 ICP27 homolog (gene: SM spliced BSLF2+BMLF1)
Species: Homo sapiens
Database: Enrichr library Virus-Host PPI P-HIPSTer 2020
Set type: human proteins that interact, or are predicted to interact, with a virus or viral protein
Resource: http://phipster.org/

Genes (11):
CDK2 CTNNB1 ESR1 SFN SRC TRAC YWHAE YWHAG YWHAH YWHAQ YWHAZ
